# IgM deficiency

Organism: Homo sapiens
Source: Enrichr library Rare Diseases AutoRIF Gene Lists
Set type: genes associated with a disease
Resource: https://amp.pharm.mssm.edu/geneshot/

Genes (100):
PRDM1, CR1, C4B, PIP, FOXP3, FAS, CR2, LDLR, NFE2L2, CIC, CD79A, TNF, CD86, CXCR5, CD14, CD22, SRC, SERPING1, CD5, CD69, TLR9, CXCR4, C2, CD40, BAX,
IKBKB, C5, MYC, HLA-B, AICDA, CD44, HP, CRP, CD80, BTK, CD2, CD1D, REL, GAL, TNFRSF13B, TG, IL17C, CTLA4, TLR7, IL10, C3, EIF4E, ABO, ADAMTS13, APOE,
CD34, RAG2, MYD88, CD55, CD38, REN, C9, RHO, CD40LG, GALT, MTHFR, CD19, UNG, CD28, KIT, CD46, APCS, HEBP1, ATM, BCL6, ADA, LYN, CD27, RAG1, BCR,
TLR2, IL21, C6, PTPN6, MAG, ARHGEF1, SYK, CD4, PIK3CD, IL2, APC, PIGR, TLR4, HLA-DRB1, HLA-A, MSH2, IL21R, TNFRSF13C, BLNK, TNFSF13B, ICOS, DOCK8, CA2, C4A, C1S
